Kinase: PAK3 (p21 (RAC1) activated kinase 3)
Species: Homo sapiens
Database: KEA3, PhosD.All library
Content: substrates predicted by PhosD

Predicted substrates (49):
- AKT1 (AKT serine/threonine kinase 1)
- ARAF (A-Raf proto-oncogene, serine/threonine kinase)
- BRAF (B-Raf proto-oncogene, serine/threonine kinase)
- CDK20 (cyclin dependent kinase 20)
- DMPK (DM1 protein kinase)
- EGFR (epidermal growth factor receptor)
- FYN (FYN proto-oncogene, Src family tyrosine kinase)
- HIPK4 (homeodomain interacting protein kinase 4)
- IKBKE (inhibitor of nuclear factor kappa B kinase subunit epsilon)
- ILK (integrin linked kinase)
- INSR (insulin receptor)
- JAK1 (Janus kinase 1)
- JAK2 (Janus kinase 2)
- KSR1 (kinase suppressor of ras 1)
- KSR2 (kinase suppressor of ras 2)
- LATS1 (large tumor suppressor kinase 1)
- LCK (LCK proto-oncogene, Src family tyrosine kinase)
- LMTK2 (lemur tail kinase 2)
- LTK (leukocyte receptor tyrosine kinase)
- MAP2K1 (mitogen-activated protein kinase kinase 1)
- MAP2K2 (mitogen-activated protein kinase kinase 2)
- MAP3K1 (mitogen-activated protein kinase kinase kinase 1)
- MAP3K3 (mitogen-activated protein kinase kinase kinase 3)
- MAP3K5 (mitogen-activated protein kinase kinase kinase 5)
- MAPK1 (mitogen-activated protein kinase 1)
- MAPK3 (mitogen-activated protein kinase 3)
- MAPK7 (mitogen-activated protein kinase 7)
- MAPK8 (mitogen-activated protein kinase 8)
- MYO6 (myosin VI)
- PAK1 (p21 (RAC1) activated kinase 1)
- PAK2 (p21 (RAC1) activated kinase 2)
- PAK3 (p21 (RAC1) activated kinase 3)
- PBK (PDZ binding kinase)
- PDGFRB (platelet derived growth factor receptor beta)
- PLK1 (polo like kinase 1)
- PRKAA1 (protein kinase AMP-activated catalytic subunit alpha 1)
- PRKACA (protein kinase cAMP-activated catalytic subunit alpha)
- PRKCA (protein kinase C alpha)
- PRKCD (protein kinase C delta)
- PRKCE (protein kinase C epsilon)
- PRKCZ (protein kinase C zeta)
- PRKG1 (protein kinase cGMP-dependent 1)
- RAF1 (Raf-1 proto-oncogene, serine/threonine kinase)
- RIPK3 (receptor interacting serine/threonine kinase 3)
- SGK1 (serum/glucocorticoid regulated kinase 1)
- SRC (SRC proto-oncogene, non-receptor tyrosine kinase)
- STK26 (serine/threonine kinase 26)
- STK3 (serine/threonine kinase 3)
- VAV1 (vav guanine nucleotide exchange factor 1)
